Organism: Homo sapiens
Source: Human Reference Atlas ASCT+B tables
Organ: kidney
References: PMID:31249312, PMCID:PMC6597610; https://doi.org/10.1038/s41467-019-10861-2; PMID:31689386; https://doi.org/10.1016/j.devcel.2019.10.005; https://doi.org/10.1101/2021.07.28.454201

Gene markers (2):
AQP2, SLC14A2

Protein markers (1):
- AQP2 (aquaporin 2)

Cell type: Inner Medullary Collecting Duct Cell, kidney
Located in: papillary tip; Collecting Duct (Inner Medulla)
